Organism: Homo sapiens
Source: Harmonizome dataset GO Molecular Function Annotations 2025
Set type: molecular function
Association: gene-molecular function associations from curated gene annotations
Measurement: association by literature curation

Genes (24):
ABL1, ACE, ATF7, CDK5RAP3, DIRAS1, DUSP10, DUSP12, DUSP16, GCH1, MAPK14, MAPK7, MAPKAPK2, MAPKAPK3, MAPKAPK5, MICAL2, NBR1, NFATC1, PPM1D, PRKG2, PRMT1, PTPRJ, SIRT1, TNIP1, TPR

Gene set: mitogen-activated protein kinase binding
Interacting selectively and non-covalently with a mitogen-activated protein kinase. (Gene Ontology, GO_0051019)
Link: http://amigo.geneontology.org/amigo/term/GO:0051019
